glutamate 5-kinase activity
Schizosaccharomyces pombe, Gene Ontology annotations

Catalysis of the reaction: L-glutamate + ATP = L-glutamyl 5-phosphate + ADP + H+.

Identifier: GO:0004349
Parent terms: is a phosphotransferase activity, carboxyl group as acceptor; is a amino acid kinase activity
Aspect: molecular function
Evidence codes: IBA biological aspect of ancestor; IEA electronic annotation

Genes annotated directly (1):
- pro2 (glutamate 5-kinase): enables, IEA; IBA
